galactose metabolic process
Macaca mulatta, Gene Ontology annotations

The chemical reactions and pathways involving galactose, the aldohexose galacto-hexose. D-galactose is widely distributed in combined form in plants, animals and microorganisms as a constituent of oligo- and polysaccharides; it also occurs in galactolipids and as its glucoside in lactose and melibiose.

Identifier: GO:0006012
Synonyms: galactose metabolism
Parent terms: is a hexose metabolic process
Child terms with annotated genes: galactose catabolic process (8)
Aspect: biological process
Evidence codes: IBA biological aspect of ancestor; IEA electronic annotation

Genes annotated directly (2):
- GALK1 (galactokinase 1): involved in, IEA; IBA
- GALK2 (galactokinase 2): involved in, IEA; IBA

Genes annotated directly: involved in, IEA (5):
GALE, CHST1, IL11RA, GALT, GALM

Further genes annotated to more specific terms (4):
- GLB1 (galactosidase beta 1)
- GLB1L (galactosidase beta 1 like)
- GLB1L2 (galactosidase beta 1 like 2)
- GLB1L3 (galactosidase beta 1 like 3)
